# endometritis

Organism: Rattus norvegicus
Source: Rat Genome Database disease ontology annotations
Evidence codes: IEP expression pattern; ISO sequence orthology

An endometrial disease that is characterized by inflammation of the endometrium.

Genes annotated directly (6):
- Casp3 (caspase 3): treatment, IEP PMID:26920733
- Casp6 (caspase 6): treatment, IEP PMID:26920733
- Casp7 (caspase 7): treatment, IEP PMID:26920733
- Casp9 (caspase 9): treatment, IEP PMID:26920733
- Il1a (interleukin 1 alpha): IEP PMID:25330821
- Trem1 (triggering receptor expressed on myeloid cells 1): ameliorates, ISO PMID:31365951

Identifier: DOID:1002
Synonyms: endomyometritis
Parent terms: is a pelvic inflammatory disease; is a endometrial disease; is a uterine disease
